Fibroblasts, Gland
Mus musculus, singleCellBase

Subtypes: Stromal fibroblasts
Papers: Single-cell RNA-sequencing analysis of estrogenand endocrine-disrupting chemical-induced reorganization of Mouse mammary gland | Single-Cell RNA-seq Reveals Obesity-Induced Alterations in the Brca1-Mutated Mammary Gland Microenvironment
Tissue: Gland

Markers, PMID 31701034 (5):
- Col1a1 (collagen, type I, alpha 1)
- Col6a1 (collagen, type VI, alpha 1)
- Tnxb (tenascin XB)
- Col1a2 (collagen, type I, alpha 2)
- Mmp2 (matrix metallopeptidase 2)

Markers, PMID 32785175 (1):
Vim
